Organism: Canis lupus familiaris
Source: Gene Ontology annotations
Aspect: biological process
Evidence codes: IBA biological aspect of ancestor; IEA electronic annotation

Genes annotated directly (1):
- CD244 (CD244 molecule): involved in, IEA

Genes annotated directly: involved in, IBA (8):
- IFNA5 (interferon, alpha 5)
- LOC611406 (interferon alpha-1/2-like)
- LOC119876809 (interferon alpha-1/2)
- LOC100686162 (interferon alpha-2-like)
- O97945
- LOC100683045 (interferon alpha-1/2)
- P81255
- LOC100683567 (interferon alpha-1/2-like)

Further genes annotated to more specific terms (1):
CORO1A

GO term: natural killer cell activation involved in immune response
The change in morphology and behavior of a natural killer cell resulting from exposure a cytokine, chemokine, cellular ligand, or soluble factor, leading to the initiation or perpetuation of an immune response.
Identifier: GO:0002323
Parent terms: is a lymphocyte activation involved in immune response; is a natural killer cell activation; part of innate immune response
Child terms with annotated genes: natural killer cell degranulation (1)
